nuclear microtubule
Sus scrofa, Gene Ontology annotations

Any microtubule in the nucleus of a cell.

Identifier: GO:0005880
Parent terms: is a microtubule; part of nucleus
Aspect: cellular component
Evidence codes: IBA biological aspect of ancestor

Genes annotated directly (1):
- HAUS8 (HAUS augmin like complex subunit 8): is active in, IBA
